vascular associated smooth muscle contraction
Homo sapiens, Gene Ontology annotations

A process, occurring in the vascular tissue, whereby actin/myosin complex activity generates force through ATP hydrolysis resulting in a change in smooth muscle geometry. This process is always coupled to chemo-mechanical energy conversion.

Identifier: GO:0014829
Synonyms: vascular smooth muscle contraction
Parent terms: is a smooth muscle contraction; is a vasoconstriction
Child terms with annotated genes: artery smooth muscle contraction (5); vein smooth muscle contraction (4)
Aspect: biological process
Evidence codes: IEA electronic annotation; ISS sequence or structural similarity; TAS traceable author statement

Genes annotated directly (6):
- MYL9 (myosin light chain 9): involved in, ISS; IEA
- PIK3C2A (phosphatidylinositol-4-phosphate 3-kinase catalytic subunit type 2 alpha): involved in, TAS PMID:17371240
- SLC8A1 (solute carrier family 8 member A1): involved in, ISS (occurs in aorta smooth muscle tissue)
- EDNRA (endothelin receptor type A): involved in, IEA
- RAP1GDS1 (Rap1 GTPase-GDP dissociation stimulator 1): involved in, IEA
- EDNRB (endothelin receptor type B): involved in, IEA

Further genes annotated to more specific terms (5):
CD38 EDN1 EDN2 EDN3 HTR2A
